Organism: Caenorhabditis elegans
Source: Gene Ontology annotations
Aspect: molecular function
Evidence codes: IBA biological aspect of ancestor; IDA direct assay; IEA electronic annotation

Genes annotated directly (7):
- chhy-1 (Chondroitin hydrolase): enables, IDA PMID:18390555; IEA
- hex-1 (Beta-hexosaminidase A): enables, IDA PMID:17636254
- hex-2 (beta-N-acetylhexosaminidase): enables, IDA PMID:17636254; IEA; IBA
- hex-3 (beta-N-acetylhexosaminidase): enables, IDA PMID:17636254; IEA; IBA
- hex-4 (beta-N-acetylhexosaminidase): enables, IDA PMID:17636254; IEA; IBA
- hex-5 (beta-N-acetylhexosaminidase): enables, IDA PMID:17636254; IEA; IBA
- oga-1 (protein O-GlcNAcase): enables, IDA PMID:16882729; IBA

Further genes annotated to more specific terms (1):
K09E4.4

GO term: hexosaminidase activity
Catalysis of the cleavage of hexosamine or N-acetylhexosamine residues (e.g. N-acetylglucosamine) residues from gangliosides or other glycoside oligosaccharides.
Identifier: GO:0015929
Parent terms: is a hydrolase activity, hydrolyzing O-glycosyl compounds
Child terms with annotated genes: hyalurononglucosaminidase activity (1); alpha-N-acetylglucosaminidase activity (1); beta-N-acetylhexosaminidase activity (5)
